Organism: Homo sapiens
Source: DisGeNET, curated associations
Class: Disease or Syndrome

Associated genes (19):
- HRAS (HRas proto-oncogene, GTPase): score 0.31; CLINGEN; 1 papers
- PPP1CB (protein phosphatase 1 catalytic subunit beta): score 0.31; CLINGEN; 7 papers
- SHOC2 (SHOC2 leucine rich repeat scaffold protein): score 0.31; CLINGEN; 6 papers
- BRAF (B-Raf proto-oncogene, serine/threonine kinase): score 0.30; CLINGEN; 0 papers
- KRAS (KRas proto-oncogene, GTPase): score 0.30; CLINGEN; 0 papers
- NRAS (NRAS proto-oncogene, GTPase): score 0.30; CLINGEN; 0 papers
- MAP2K1 (mitogen-activated protein kinase kinase 1): score 0.30; CLINGEN; 0 papers
- MAP2K2 (mitogen-activated protein kinase kinase 2): score 0.30; CLINGEN; 0 papers
- PTPN11 (protein tyrosine phosphatase non-receptor type 11): score 0.30; CLINGEN; 0 papers
- RAF1 (Raf-1 proto-oncogene, serine/threonine kinase): score 0.30; CLINGEN; 0 papers
- RASA1 (RAS p21 protein activator 1): score 0.30; CLINGEN; 0 papers
- RASA2 (RAS p21 protein activator 2): score 0.30; CLINGEN; 0 papers
- RIT1 (Ras like without CAAX 1): score 0.30; CLINGEN; 0 papers
- RRAS (RAS related): score 0.30; CLINGEN; 0 papers
- SOS1 (SOS Ras/Rac guanine nucleotide exchange factor 1): score 0.30; CLINGEN; 0 papers
- SOS2 (SOS Ras/Rho guanine nucleotide exchange factor 2): score 0.30; CLINGEN; 0 papers
- LZTR1 (leucine zipper like post translational regulator 1): score 0.30; CLINGEN; 0 papers
- MRAS (muscle RAS oncogene homolog): score 0.30; CLINGEN; 0 papers
- A2ML1 (alpha-2-macroglobulin like 1): score 0.30; CLINGEN; 0 papers

Disease: Noonan syndrome-like disorder with loose anagen hair
UMLS: C1843181
